Organism: Rattus norvegicus
Source: Gene Ontology annotations
Aspect: molecular function
Evidence codes: IEA electronic annotation; ISO sequence orthology; ISS sequence or structural similarity

Genes annotated directly (2):
- Nmt2 (N-myristoyltransferase 2): enables, IEA; ISO
- Nmt1 (N-myristoyltransferase 1): enables, ISS; IEA; ISO

GO term: peptidyl-lysine N6-myristoyltransferase activity
Catalysis of the transfer of a myristoyl group to the N6 nitrogen atom on a lysine residue of a peptide or protein molecule.
Identifier: GO:0018030
Parent terms: is a myristoyltransferase activity; is a catalytic activity, acting on a protein
Child terms with annotated genes: CoA-dependent peptidyl-lysine N6-myristoyltransferase activity (1)
